Set: Cancer of Colon_Intestine - Large Intestine - Colon (MMHCC)_GSE4107
Species: Homo sapiens
Database: Harmonizome dataset GEO Signatures of Differentially Expressed Genes for Diseases
Study: GSE4107
Link: http://www.ncbi.nlm.nih.gov/geo/query/acc.cgi?acc=GSE4107
Set type: disease perturbation
Association: gene-disease associations by differential expression of gene following disease perturbation
Measurement: gene expression by microarray

Increased expression (300):
SAP30BP, JUN, CEBPB, CCN1, RNF139, ADAP2, IER2, CXXC5, EGR1, G0S2, FOS, H3-3B, POLR2C, SH2B3, MDP1, CCDC137, MTMR12, DUSP1, FBXL12, NCOA1, ZFP36, DNAJC1, EIF1, MAFG, ESS2,
BSCL2, R3HDM2, SLC1A4, RAB21, PCGF2, IQCB1, UBC, FOSB, PPP1R15A, HARS1, SLC43A3, FGL2, TUBGCP4, USP15, ABHD13, GARS1, ZNFX1, MTRR, DUSP6, SLC38A2, PCBP4, XPOT, SLC71A1, PPIL6, TNFAIP1,
FHIP2B, DCN, ZNF747, RGL1, FBLN1, TCIM, ATP6V1F, USP13, SNUPN, CAND1, KCNQ4, JUNB, MTDH, NDUFB2, ADAR, KAZN, UBAP2, SMIM3, NRN1, DYRK4, TFPI, SIRT1, NUP205, CTSK, ZRANB1,
TSPAN31, SPCS3, GPR161, LPAR1, DRC7, HSD17B14, SNX18, SETD7, TIPARP, PDE4DIP, DNAJC18, ADGRL1, NME6, PPP2R5B, CCDC3, SLC52A1, DHX30, PSMC1, GAS7, PPP2CA, ADAM33, SEZ6L, ARFGAP3, MIR23AHG, TMEM41A,
RBMX2, THAP7, ST6GALNAC3, ZFP36L2, SPIRE1, HUWE1, SPARC, METAP2, HSPA5, SIVA1, TIMP2, WNT9A, LONRF3, PCOLCE2, IFT52, CCN2, MICB, SERPING1, PPME1, TBK1, SRPX, ID4, POLR2I, COL1A2, PIAS1,
RELN, MAPKAPK2, SPEN, TREX2, STXBP1, SNAPC5, PELI1, CCDC80, COPS3, GGA1, RCN1, PPP1R15B, TMEM9, TUBA1C, CLIP1, DMD, IDS, PI4KB, KRTCAP2, ATP6V0E1, RHOB, KLF6, POLA2, ST7L, NMD3,
ADH1B, OSBPL2, TPST2, MRC2, ADAMTS1, GYS1, CAMTA1, GDF1, RTL9, GTF2E1, FAF2, TMEM100, ATP2C1, PHC2, NFKBIA, STIM2, MCAM, TBC1D9B, ANP32B, CRELD2, KLF10, CARHSP1, PRMT5, NOLC1, FZD2,
BAIAP2-DT, UBE2F, SHE, STS, NPLOC4, CCNB1IP1, RBMS3, TXNDC15, PRPF38A, DNER, CSNK1E, NOTCH3, FOXD3, TADA2B, CSPG5, NXT1, DDX23, LOC147004, NUDC, MMP11, DGKE, IFT46, MLH3, FAM107A, FBLN5,
IST1, PDP1, HTRA1, TBCD, RINT1, PRICKLE1, RING1, SHFL, HMGXB4, ATF3, PMP22, MTMR6, RHBDD1, TMCC1, FKBP15, GPN1, METTL26, TSHZ3, UHRF2, REEP5, FAM13A, COG1, RAD1, PRKAR2B, MAPKAPK5-AS1,
AKAP8, ETF1, TMEM222, PSMD11, KIF2A, CCNY, WNT2B, DNTTIP1, ZNF593, COL18A1, HBEGF, SLC35B4, SNAP29, MAGEH1, YARS2, TYW1, ATP6V1H, DST, TMEM60, SLC25A25, STRN, SNAP47, TSC22D3, CHD8, CGNL1,
LOC285812, PPP1R35, IFITM2, COL12A1, KIF26A, TUBG1, IGDCC4, SLC35E1, SLC27A1, CDH19, DDA1, KMT5A, NR2F2, HCFC2, SEL1L3, TSC22D1, SBF1, MIR21, YTHDF2, SMARCA4, EIF4EBP1, TOMM40, LSM10, TRPM3, DAG1,
C18ORF21, TFAP2C, ARMC8, RIC8A, DESI1, PLPP3, KPNB1, HSPA6, NUP62, MACO1, H19, DUSP8, SDR39U1, SLC16A4, RCAN2, TIPE3, SCG2, KLC2, SLC25A32, CCDC107, COMMD9, ZNF200, RAB12, SLC17A7, ATP11A

Decreased expression (300):
ZNF655, UBA5, HDLBP, SPAG9, TRIM68, ZNF326, VMA22, PSMC6, COX7A2L, YME1L1, PPP1CC, UBE2D2, PIP4P1, THOC2, TP53TG1, FBXO38, PDSS2, PTGES3, CAST, SOD1, RNF135, HDHD2, CAPZB, RETREG2, PPTC7,
MTRES1, ZNG1A, RBMX, SOX4, MAVS, UBE2E3, ZFP91, MRPS34, IARS2, LPIN2, R3HCC1L, DLEU1, WDFY1, GABARAPL2, MED31, BTBD6, PUS7L, GBE1, LETMD1, CPSF6, SPTY2D1, HSPA1B, RAP1B, CHTOP, ALDH2,
DIABLO, GATAD1, FPGT, AGGF1, IFT74, MRRF, PMF1, SUMO1, ATP5IF1, CEP350, PPARA, KRIT1, ITCH, TRIM25, GRPEL1, NCK2, ALDH9A1, NDUFC2, RCCD1, MTHFD2L, ORC2, ABHD18, HNRNPH3, ACOT13, NDUFC1,
CCNDBP1, IER5, ZC3H14, CPSF2, AUH, ZNF253, ZDHHC20, HNRNPK, ALDH6A1, DNAJB14, EIF5, WASF2, MCCC1, UQCRH, PDZD7, UPF2, WASHC3, USP8, PTBP3, TNRC6B, MRPS25, BPHL, COX7C, NT5DC1, RPE,
CDK12, HARS2, PTP4A2, ERCC6, MRPS6, ATG2B, OAT, YTHDC2, RWDD4, PDHX, BTBD3, WHAMM, ZNF785, CIAO1, C9orf40, PLPBP, SLC12A6, GLTP, AACS, ZKSCAN1, CSTF2, TAF5, ZRANB2, CLYBL, ZNF564,
CEP57L1, MAIP1, SRP54, TBCC, FBXO33, SERBP1, KHNYN, PTER, FDPS, PEX11B, ZC3H8, CRIPT, ORMDL1, FMR1, TMEM183A, ATF1, PRLR, NLK, LARS1, EBAG9, SUSD6, ENPP1, GNPAT, TENT2, ZNF146,
DAD1, PSMD13, MRPS18B, MRPL14, SCAPER, GID8, APPL1, SERF1B, COA5, FARP1, MMUT, BTF3, SLC2A13, TRIP4, ARL6IP1, VPS4A, DR1, SCML1, VPS13A, BAHD1, DNAJA2, ACADSB, COP1, ATXN7L3B, AHCY,
EAF1, FBXO22, METTL4, EEF1AKMT2, ITPRIPL2, AP3S2, CHD2, TERF1, ESYT2, LZIC, MTMR2, TRAPPC8, TIA1, RPS19BP1, UBXN7, TBL1XR1, SERF2, MRPL45, UTP3, ERO1A, UQCC6, SVIP, SUGT1, HOXA7, MAML1,
SLC30A9, INPP4B, CHURC1, CLTA, COQ7, RALBP1, MMADHC, TRAF7, PIR, EAPP, AGT, FDX1, DPP8, NECTIN3, ARK2N, APTX, RPS6KA6, GALNT1, ACAD8, ELF2, ISCA2, XTBD1, TRIM56, ECPAS, PPIL3,
ATG12, LOC100134445, DNAI4, PTGR1, KIFAP3, UBL4A, EIF4EBP2, HMGCL, ZNF443, CMAS, PEPD, NFKBIZ, GAPVD1, NUP107, FIS1, PMS2P3, GNAI3, SNF8, KRCC1, DCUN1D1, ZNF264, IKZF5, SOD2, MRPL11, LTA4H,
PSMA4, PPIA, ATP5PD, SAMM50, STX7, RBM22, ZNF226, USP16, WDTC1, MTCH2, RAD51B, KHDC4, MFN1, TAT, INO80D, ANXA11, SLC25A46, ZNF638, PDK3, MESD, EGLN1, CISD3, SRD5A1, TCTN3, CBR4,
DHRS7B, ZDHHC6, PHYH, TRAPPC6A, PITPNM3, DNAJC16, ATP5PO, ZNF140, HINT1, IDH3B, EXOC1, LGALS8, RPP25L, NDRG1, TRIM34, ZNF124, GTF3C4, ACOT8, YWHAB, LIMD1, TMLHE, SF3A1, GOLGA1, AMMECR1L, FAR1
